Transcription factor: FOXJ1 (forkhead box J1)
Species: Homo sapiens
Database: ChEA3, GTEx co-expression library
Content: the 300 genes whose expression follows the factor's most closely across GTEx samples

Co-expressed genes (300):
CFAP157, CFAP52, DNAH9, WDR38, CFAP73, CLXN, HOATZ, TUBA4B, CIMAP3, CFAP144, CFAP65, CAPSL, DYDC2, LRRC74B, PRR29, SPAG8, TEKT1, RSPH1, C7orf57, ANKRD66, RSPH4A, ODAD1, VWA3A, KIAA2012, C6orf118,
C1orf87, STOML3, DRC3, DNAH12, CAPS, CFAP100, MAPK15, DNAH10, DNAH2, DLEC1, CIBAR2, CFAP54, DNAAF1, DNAJB13, CDHR4, CROCC2, HYDIN, DNAH3, LRRC43, CFAP43, LRRC23, CFAP90, C22orf15, CFAP126, ANKUB1,
DNAH6, TMEM231, TTLL9, CFAP70, CCDC78, ADGB, ZBBX, MAP3K19, SAXO2, CCDC40, DTHD1, CFAP161, C11orf16, CIMIP1, NEK11, CFAP96, SNTN, DNAI1, DRC1, AK7, CFAP263, WDR49, TMEM212, FAM216B, LRRC46,
LDLRAD1, SPAG17, ENKUR, CCDC17, NEK5, PPP1R42, ODAD3, PPIL6, EFCAB12, DCDC2B, LRRIQ1, DYNLT5, CIMIP5, FAM227A, CFAP74, ARMC3, ECT2L, LINC02166, CCDC33, CCDC170, SPMIP6, DNAH7, TMEM232, DNAI4, CFAP45,
ZNF474, CCDC60, DNAI2, CFAP77, DNAAF6, CFAP57, FRMPD2, TTC34, CFAP46, DRC12, EFHB, TMEM190, PIERCE1, CCDC13, CFAP47, C11orf97, CCDC81, CABCOCO1, AGBL2, CDHR3, CFAP251, SPAG6, DCDC1, SPEF2, CNGA4,
DRC9, CFAP299, DNALI1, LINC02345, KIF26B-AS1, TPPP3, FBXO15, DNAH5, CFAP95, CFAP300, STMND1, TEKT4, TEKT2, RABL2B, EFCAB10, RABL2A, NME9, WDR93, CFAP221, MDH1B, LRRC71, LINC01267, OVGP1, FANK1, DNAH1,
CCDC180, SRGAP3-AS2, DRC2, FHAD1, MROH9, RFX3, RSPH10B2, CATIP, GRIN3B, TSNAXIP1, LINC01392, ANKRD45, C1orf141, CFAP141, NHLRC4, SPEF1, CFAP44, LINC02265, CCDC30, UBXN10, EFHC1, CFAP276, SAXO4, RP1, CCDC146,
DAW1, DNAI7, ARMC2, ODAD2, C20orf96, CETN2, DZANK1, SLC9C2, LMNTD1, CFAP107, OR2J2, CFAP99, TSPAN19, CASC2, RSPH9, DNAAF3, LRTOMT, RIBC1, C10orf67, CFAP58, EFHC2, PACRG, KCNRG, GAS2L1P2, TMEM67,
GRAMD2A, AK8, ODAD4, MIR4300HG, CCDC74B, DNAI3, SCGB1D4, ENO4, SPATA18, NME5, IQCK, ERICH3, RSPH10B, OR11A1, MEIG1, CIMAP1B, LRGUK, VWA3B, STK33, SPACA9, TTLL10-AS1, FLACC1, VWA5B1, MORN5, IFT56,
ZMYND12, DRC7, OR5V1, IFT46, AK9, OR12D1, NWD1, OSCP1, FBXO36, MNS1, DNAL1, SCGB1A1, CCDC191, ANKFN1, DYNLRB2, IQCH, DNAAF11, BBOF1, FAM181A, RPP38-DT, NEK10, PRR29-AS1, TSGA10, FAM81B, LINC01708,
DRC10, CATSPERD, AKAP14, RAB36, PLCH1, MOK, LRRC34, LRRC56, CFAP119, CFAP206, CCDC157, MORN2, RIBC2, APOBEC4, CCDC74A, CFAP53, SPA17, SPATA17, C21orf58, LINC01014, TTLL10, SPATS1, CCDC181, STPG1, ZFHX2,
TTC16, DRC5, HIPK1, SOX3, LZTFL1, LRRC9, USP43, IQCE, CAPS2, TTC21A, NRAV, LINC02869, C8orf34, ZNF487, KIF6, TOGARAM2, FNDC7, CFAP298, RFX4, LINC01354, RSPH14, ZMYND10, RNF157-AS1, SAMD15, LRRC27
